vulval precursor cell
Caenorhabditis elegans, WormBase anatomy annotations

cell that has the potential to form structural part of a vulva.

Identifier: WBbt:0007809
Parent terms: is a blast cell
Child terms with annotated genes: P3.p hermaphrodite (63); P4.p hermaphrodite (63); P5.p hermaphrodite (72); P6.p hermaphrodite (73); P7.p hermaphrodite (73); P8.p hermaphrodite (64)

Genes expressed here (76):
- arf-1 (ADP-ribosylation factor 1-like 2): WBPaper00061029
- cam-1 (Tyrosine-protein kinase receptor cam-1): WBPaper00031110
- cdc-42 (Cell division control protein 42 homolog): WBPaper00049110
- cdt-2 (WD_REPEATS_REGION domain-containing protein): WBPaper00037735; WBPaper00045383
- chd-3 (Chromodomain-helicase-DNA-binding protein 3 homolog): WBPaper00004491
- col-41 (Nematode cuticle collagen N-terminal domain-containing protein): WBPaper00046492
- cye-1 (G1/S-specific cyclin-E): WBPaper00049946
- daf-18 (Phosphatidylinositol 3,4,5-trisphosphate 3-phosphatase and dual-specificity protein phosphatase daf-18): WBPaper00041458
- din-1 (Daf-12-interacting protein 1): WBPaper00024451
- div-1 (DNA polymerase alpha subunit B): WBPaper00054520
- egl-9 (Hypoxia-inducible factor prolyl hydroxylase): WBPaper00056812
- eor-1 (C2H2-type domain-containing protein;Zinc finger protein): WBPaper00035551
- erm-1 (Moesin/ezrin/radixin homolog 1): WBPaper00045219
- fzr-1 (Fizzy-related protein homolog): WBPaper00046296
- gck-2 (Mitogen-activated protein kinase kinase kinase kinase): WBPaper00055163
- glp-1 (glp-1/Notch intracellular domain): WBPaper00038400
- gpa-4 (Guanine nucleotide-binding protein alpha-4 subunit): WBPaper00061757
- grh-1 (GRHL1/CP2 C-terminal domain-containing protein;Grainyhead-like protein 1 homolog;Grh/CP2 DB domain-containing protein): WBPaper00064942
- hbl-1 (C2H2-type domain-containing protein;Hunchback-like protein): WBPaper00036215
- hpl-2 (Chromobox protein homolog hpl-2): WBPaper00032417
- hst-2 (Heparan sulfate 2-O-sulfotransferase hst-2): WBPaper00024916
- let-23 (Receptor tyrosine-protein kinase let-23;receptor protein-tyrosine kinase): WBPaper00060988
- let-60 (Ras protein let-60): WBPaper00065908
- let-7 (ncRNA): WBPaper00041775; WBPaper00045911
- lin-1 (ETS domain-containing protein): WBPaper00038408
- lin-10 (Protein lin-10): WBPaper00060988; WBPaper00061029
- lin-12 (lin-12/Notch intracellular domain): WBPaper00041930; WBPaper00059292
- lin-18 (Inactive tyrosine-protein kinase RYK): WBPaper00059292
- lin-2 (Protein lin-2): WBPaper00060988
- lin-31 (Protein lin-31): WBPaper00041930
- lin-35 (Retinoblastoma-like protein homolog lin-35): WBPaper00024675
- lin-39 (Homeobox protein lin-39): WBPaper00027035; WBPaper00037946
- lin-45 (Raf homolog serine/threonine-protein kinase): WBPaper00041737; WBPaper00065938
- lin-46 (MoeA N-terminal and linker domain-containing protein): WBPaper00061895
- lin-7 (Protein lin-7 homolog): WBPaper00060988
- lnkn-1 (Protein linkin): WBPaper00046064
- mab-10 (NAB transcription cofactor mab-10): WBPaper00040121
- mcm-7 (DNA replication licensing factor MCM7): WBPaper00062527
- memo-1 (Protein MEMO1;Protein memo-1 homolog): WBPaper00050656
- mgrn-1 (RING-type E3 ubiquitin transferase): WBPaper00045219
- mir-237 (ncRNA): WBPaper00026854
- mir-34 (ncRNA): WBPaper00050488
- mir-71 (ncRNA): WBPaper00040326
- mir-84 (ncRNA): WBPaper00026854; WBPaper00028747
- mom-2 (Protein mom-2): WBPaper00043969
- myrf-1 (Myelin regulatory factor homolog 1, N-terminal): WBPaper00040293
- nhr-23 (Nuclear hormone receptor family member nhr-23): WBPaper00060545; WBPaper00066055
- nhr-25 (Nuclear hormone receptor family member nhr-25): WBPaper00044612
- nhr-85 (Nuclear hormone receptor family member nhr-85): WBPaper00066094
- nlp-26 (Neuropeptide-Like Protein): WBPaper00059670
- pat-3 (Integrin beta pat-3): WBPaper00045383; WBPaper00059292
- plx-2 (Plexin-2): WBPaper00006490
- pmk-1 (Mitogen-activated protein kinase pmk-1): WBPaper00055163
- pmpl-1 (UPF0057 membrane protein F47B7.1): WBPaper00036040
- pry-1 (Axin-like protein pry-1): WBPaper00044857
- puf-9 (PUM-HD domain-containing protein): WBPaper00029255
- ral-1 (small monomeric GTPase): WBPaper00038000; WBPaper00055163
- rap-1 (Ras-related protein Rap-1): WBPaper00055340
- rbr-2 (Lysine-specific demethylase rbr-2): WBPaper00050080
- rgl-1 (Ral guanine nucleotide dissociation stimulator-like 1): WBPaper00056741
- rol-3 (Protein roller-3): WBPaper00042458
- scc-1 (Sister chromatid cohesion protein 1): WBPaper00005937
- sft-4 (Surfeit locus protein 4 homolog): WBPaper00045219
- somi-1 (Zinc finger protein somi-1): WBPaper00040280
- sra-9 (Serpentine receptor class alpha-9): WBPaper00059670
- such-1 (Suppressor of spindle checkpoint defect 1): partial, WBPaper00037671
- tat-3 (Phospholipid-transporting ATPase): WBPaper00032240
- trd-1 (Tetratricopeptide repeat-containing protein trd-1): WBPaper00046112
- tsp-12 (Tetraspanin-12): WBPaper00050625
- tsp-14 (Tetraspanin-14): WBPaper00062426
- unc-11 (Phosphatidylinositol-binding clathrin assembly protein unc-11): WBPaper00061367
- unc-6 (Netrin unc-6): WBPaper00036072
- unc-62 (Homeobox protein unc-62): WBPaper00036215; WBPaper00042092; WBPaper00042262
- vab-23 (C4H2-type domain-containing protein): WBPaper00040292
- wts-1 (Serine/threonine-protein kinase WARTS homolog): WBPaper00034726
- xnp-1 (Transcriptional regulator ATRX homolog): WBPaper00024692

Further genes annotated to more specific terms (66):
chw-1, acds-10, lin-36, smp-1, sop-3, lin-14, trr-1, lin-13, egl-18, sem-4, eor-2, sel-1, eps-8, dpl-1, wdr-5.1, mir-48, lip-1, dep-1, osm-11, lag-2, set-1, mab-5, bar-1, syg-2, atg-4.1,
puf-8, egl-17, let-765, apr-1, plx-1, dsl-1, pig-1, apx-1, lin-11, sel-2, pak-1, dab-1, lin-25, let-502, alx-1, alg-1, evl-20, ect-2, ceh-20, lin-53, set-16, cki-2, cki-1, let-418, cdf-1,
lin-4, set-2, sur-5, sur-2, dpy-22, daf-12, vav-1, ref-2, smo-1, dre-1, vrk-1, gon-14, sel-8, ddb-1, sem-5, mir-61
